microRNA set: Snora62
Species: Mus musculus
Database: miEAA, miRTarBase mature

microRNAs (1):
- mmu-miR-203-3p
